# CCUGAAC

Organism: Sus scrofa
Source: miEAA, miRBase Seed family mature

microRNAs (1):
- ssc-miR-345-3p
